base-excision repair, gap-filling
Caenorhabditis elegans, Gene Ontology annotations

Repair of the damaged strand by the combined action of an apurinic endouclease that degrades a few bases on the damaged strand and a polymerase that synthesizes a 'patch' in the 5' to 3' direction, using the undamaged strand as a template.

Identifier: GO:0006287
Parent terms: is a DNA metabolic process; part of base-excision repair
Aspect: biological process
Evidence codes: IBA biological aspect of ancestor; IMP mutant phenotype

Genes annotated directly (3):
- polq-1 (DNA polymerase theta): involved in, IMP PMID:21917855
- pole-1 (DNA polymerase epsilon catalytic subunit): involved in, IBA
- pold-1 (DNA polymerase delta catalytic subunit): involved in, IBA
